Organism: Mus musculus (genes given as human orthologs)
Source: Harmonizome dataset Allen Brain Atlas Adult Mouse Brain Tissue Gene Expression Profiles
Set type: tissue
Association: gene-tissue associations by differential expression of gene across tissues
Measurement: gene expression by in situ hybridization

High expression (762):
AMIGO3 ARRDC3 NEMP1 AP2A1 SPA17 DPYD RGN FBXL17 CHRNA2 AP3B1 KLF11 BECN1 USF2 SHCBP1L SLC17A8 CD70 GCH1 LPAR1 AGPAT4 PLIN3 CSF1 UGT8 ABCC4 SMAD9 PRR5L
CYB5B FAM169A TMEM33 ZCCHC17 BARD1 CACNG4 GLYCTK PLOD1 RNMT PGAP6 ACP7 ALDH1A1 RBSN CMKLR1 CEBPG NTF3 UBE3A SORCS1 SRFBP1 SNAPC1 CRYBA2 MCM9 AMPD3 PTCHD3 RNF152
PPP1R14A CR2 CNTN1 TMC1 DUSP22 TWIST2 EXOSC10 TSSK1B FAM174C INIP CFAP251 SLC6A4 CSNK1G3 TACR3 BBS4 MMP23B SLC25A13 RUSC2 ZNF652 GIGYF1 ARID1B DDC ARHGEF6 NDOR1 SLC18A2
CHRNA7 SFT2D1 AXDND1 GMPS IPO4 DNM1L SH2D1A CEPT1 GLB1L ASPA SNRPN DDB2 REG3A MACROD2 SLCO3A1 PPP2R2B ITPK1 GABRG2 RAC2 IFIT1 CD69 NUDT21 RABGAP1 SST LMX1B
SH3BP5L ACMSD PRR18 ATG2A MSANTD4 SDC2 GNG2 NMRAL1 ZAN HAPLN2 ZNF217 FRMD4A LONP1 PAX7 AGMO PDILT PCDHB8 COLGALT1 CLEC10A ZIC3 MEPE FAM8A1 ARID1A SLC9B2 ZW10
DPH2 MYRF ZNF641 FOXA1 ZSCAN5B CYP17A1 SLC10A4 INTS4 EGFR CDC16 CKLF ILDR1 DAAM2 AKAP8 NUDT12 CORIN PRKN NAA80 SHOC2 EN1 DNMT3B TRAPPC5 PDCD1 HCRTR1 PDE3A
TMEFF1 RASSF6 EBPL NDUFA3 CCNH BNIP3L STARD4 CNTRL DOCK11 HAUS6 ARHGDIG B3GALT1 GRIP2 YWHAQ ATAT1 RCAN3 CLPP POPDC1 PSTPIP2 RIMKLB CHRNA5 CACYBP LIF TYW5 ANKS3
PAFAH1B3 FAM47A DDX3X EIF4G2 TFCP2 AAMP DENND6A GHR XRCC3 DCTN4 IQUB IL17F TGFBR1 DCST1 PRMT7 COL11A1 SNRPD2 ORAI1 SCRN1 CHD2 TMCC3 PBDC1 RAB9A CHD5 ILF3
CFAP20DC FZD2 PTBP2 MOBP SLC37A2 USP48 PAX3 VPS18 PCDHAC1 DNAI4 CYTH2 NCAPG TMOD4 RFX7 GTF3C1 PRSS41 USE1 ARHGEF10 TMEM53 NSUN4 GSDMA AKR1B1 PHACTR2 TBC1D8B APOC2
ASCC1 NIPSNAP1 PCF11 CDC6 DEFB116 TPD52 CRB1 AHCTF1 TNN NDE1 PNOC FAM53A HTR1A TBCD PLEKHG4 AK8 CBLN4 ELAVL3 AP3S2 GJD4 FDXR EEF1A1 TEDC2 PRDX1 CHRNB3
GUSB SPTLC3 ERH PALM3 ELOVL1 NUP98 ANKRD6 NTN1 VAPB SLC6A3 PSMB2 ATRAID PIDD1 WASHC5 SLIT2 XBP1 TUBE1 PPP2R3A SLC6A1 LOC100132146 RAB31 CCDC28A OR52H1 NTSR1 CDK2AP2
TXNL4A HGH1 UBL3 CHCHD3 RASGRP3 CHCHD2 NCF1 SEC24A GRM6 HDHD3 CTBP1 APEH BOP1 GLS GPR19 FGD5 PEX14 COX19 IMMP2L TUBGCP3 JAM3 ANKRD28 TMEM179 GLOD4 COMMD2
HOXA4 SERPIND1 SNTB1 TYR ART3 PGD DNAJC1 BIRC2 ENPP6 EOGT MIF ASCL1 SOX10 MRFAP1 SMARCA1 AP2M1 GHDC ARID4B ODF4 MOB3B PTGR2 SNRNP25 SGCD SERPINB4 MED30
DCTN3 CEP85 IL4R RBM4 PPP1R16A KCNK9 SLC39A4 PCDHGA2 MOK PFAS SSR1 GPR75 FBXO47 GCNT3 CPNE1 PPP1R3D CLNK MAB21L1 PRSS56 LAMP3 CYP27A1 FANCI SKA2 ERI1 SRSF10
CYGB NUDT2 EMP1 SIRT4 SEPTIN7 CFB OXA1L GRP SLC38A7 BTG4 EPHB2 GJC3 PSEN1 DNAH7 VPS52 EPHX2 RCN2 FBLN7 ACOX1 CLK1 ADH4 CFD ANKRD24 MSS51 DAZAP2
TM2D3 CREB1 IDH1 EN2 NDUFAF2 LIMS1 PTPN20 PRC1 RAMAC ACTL6A PDE1C USHBP1 TPH2 SNX6 KCND3 DENND4A C14orf93 DRAM1 YWHAE FBN1 TC2N TJAP1 BCCIP CDS2 DEF8
FAM184A STAG1 CACNB2 ABCC5 VASH1 LAD1 HPS3 TMEM208 ZNF804B FEM1B CERS2 WDFY4 KRTCAP2 XCR1 LYRM9 MCRIP1 MPDU1 SH2D7 DNER HDAC11 GLRA3 MAN1B1 LCLAT1 EXOSC5 ADIPOR2
LDHD GHSR CEP43 ETNK2 KLHL42 ERBIN CDKN2B EPHA6 WWP2 MTF2 ETFB TFAP2C MCM2 RERE USF3 SCN10A NANOG SDF2 CTNNA1 HCAR2 BLOC1S3 ETFA CCDC18 TULP4 SVOPL
BAP1 BRCA1 FOXA2 PARM1 FAM229B LEFTY2 SPG11 IQCJ SNX33 ZNF639 PNMA3 TMEM39A KIF24 SLC26A5 HDAC8 CYBC1 CUBN KIF15 MATCAP1 CREB5 ROPN1L VPS26A INPP5F RAD51C NHLH2
HINT2 ABCG8 EGFLAM CNTLN HNRNPC APBA1 PALM2AKAP2 CDH8 ZNF799 PTGER4 NOS3 MLLT11 CMTM5 RPS28 SLF1 PHB2 PGK2 OLIG1 DENND5A SCEL H2BC18 EBI3 SLC61A1 NSUN6 DMRT1
PKNOX1 OSBPL1A COXFA4L3 ERAP1 UQCRC1 COQ7 ADCY10 SLC22A3 GOLGA7 ITCH RELA RIT1 DOP1B VWA5B1 DNLZ CCDC89 NCF4 CARMIL3 PHLPP2 ORC3 FGFR2 HIPK4 WNT5A STX3 CDHR2
HPS1 SCAND1 MALL MS4A13 SERPINI2 EEIG1 SLAIN1 LTN1 PTGES3 SCARB2 MDC1 YWHAG SFN SMURF2 MGAM ZNF790 SEM1 MCM3 KLHL1 EXOG KTI12 CCR10 PTHLH MCEMP1 SIRT1
INTS8 MAGEE1 SYNC A1BG APP LRRC55 CLIP2 NEGR1 GPR37 CHRNB2 DCC MRPS24 PHF12 ATP6V1B2 COX7B PTPN11 MTMR4 PGRMC2 TMTC2 CFAP74 TSC1 DBX1 SYNGR1 OMP TEDDM1
PRMT2 GAB2 KLF2 MAPK1IP1L L1CAM CCKAR PSME1 CUL5 SERPINB8 ZFP57 FAM185A CPB1 MYO1D LRMDA ZC3H12C CFI STEAP4 SCIN ZFHX4 DCT IER3IP1 IL36B STARD10 CDH19 RGS5
CORO1B COQ4 CFAP97 PCDHB3 SKP2 KIF13B ANTKMT FGF19 NDC80 TEFM RIGI WDR72 VKORC1L1 FGF20 CMA1 ATP6V1G1 S100A10 LPL HNMT SCRIB NSUN3 MEIS3 USP19 FRMPD1 ARHGEF15
LRRC3B SPMIP3 PLA2G12A MINAR2 DENND1B BIRC6 KBTBD2 LYPD3 PDLIM2 NLRP12 THOC5 SECISBP2L PARN CHMP2A WDR75 TMED10 POSTN MVD RASSF1 MYOM3 TUBA3E SHISA2 PRDX2 MPPED2 NBR1
ENO1 WRAP53 UGDH CTNNA3 TAS2R7 FDPS TPCN2 TAS2R16 SPRYD3 BBS7 ZBTB39 RET TRIP11 LMO4 TREM1 C1QL2 SPRED3 TFAP2D TDRD7 COMTD1 CNR2 PSAT1 BMPR1B PGF SMAD5
ZNF618 ACOT13 PSMD1 TBXT CYSLTR1 NEU4 MRPL34 TEX35 SLC26A3 HDAC6 UGT1A1 SLC16A3 OR11H6 IGFALS ADGRV1 TTC34 GOLIM4 CAST NDUFA2 MYCBP POLK PIR POLR3K E2F1 RALYL
LAMA3 GRIA4 KRT15 METTL4 FDFT1 RIMOC1 CBFA2T2 FBXO28 UXT DIP2A GSPT2 SLX4 TBC1D2B EIF5A NPRL3 MRPL54 LTA4H OPTN RPS10 NAP1L5 TMEM45B TRPT1 STAT6 GSR PHLPP1
OPRM1 ABAT FBXO8 PURG CREBZF PDS5A UNKL CD82 SLC36A1 GPR171 COLGALT2 AGFG2 FEZ2 CCDC120 YPEL1 SCG2 NDUFA1 VCL EPHA3 IFITM5 PHC1 ACSM2A EMD MPP4 GGCT
ARMCX6 ZNF665 CLCN5 COX17 SGK2 SUCO TNS1 GJB1 USP9X SLC33A1 PRAM1 KCNJ16

Low expression (613):
AP4S1, PUS3, PLCB2, ADAMTS13, CYB5D2, ZBTB24, ERP27, OBP2B, THBS2, HOXC10, CPN1, MS4A2, PCDHGA4, HAT1, SOST, SYCP2, TMEM215, DRC5, PRKD3, NEUROD2, MANBAL, TIPE2, ARID3A, SPATA46, ZNF638,
TBCCD1, KRTAP15-1, ADAD1, ETV1, MSTN, USP15, PDE7B, ALOX5AP, ATP4B, CLIP1, ESRP1, NHSL1, HELZ, XPO5, TENT5D, NSD1, GSTK1, PDZD8, PEX11G, NOC4L, CTSW, CDHR5, GNRH1, NPL, GJA3,
NAT14, GPR63, PLEC, CZIB, CITED2, LOC728763, WDR76, GFY, BCL9L, ANXA6, TMEM212, RYBP, SMYD1, SLC41A2, RASA3, TOMM40, ZPLD1, TRIP13, HYCC1, SSMEM1, ATL2, ZDHHC18, SERINC2, PCDHGA5, IER5,
PEAK1, GRAP, NOC2L, MRPS21, MMP28, CD93, MOCOS, NRG3, RALY, GOLGA2, SERINC4, MAGT1, FHIP1A, ZKSCAN1, ZNF711, MEGF10, PPDPF, RAB5B, PHRF1, ROM1, CLPSL2, HK3, CRB2, RFC2, SP6,
THOC2, FBXO6, KCTD2, HEYL, RUNX1T1, ASGR2, IAPP, PSKH1, IGFBP2, DDX46, ADRB2, INSM1, RASL10A, RASL11B, OTUB2, FIRRM, TRIP6, TM9SF2, RNF24, POLR3D, MTA2, TOMM34, SERPINE1, LIMA1, APOA1,
TRAPPC6B, INPP5D, ST3GAL2, KIF3B, RGMB, TBL3, TEX56P, TMEM17, PEBP4, SOWAHA, PRXL2A, PPM1L, TREH, MEN1, PBX1, PDLIM4, CFAP45, PLSCR4, SFTPA1, C3orf62, TRMT13, SPOCK1, SDHAF2, NMRK1, TBC1D2,
DYNLRB2, CCL13, PLPPR1, TAF1C, TSNAXIP1, CIZ1, RBFOX1, PTK2B, LYSMD4, MS4A1, ARL5A, ZNF507, C8orf74, DRC9, FAM131A, CDC42SE1, SERPINB9, MTERF1, CELF5, EID2, IL27, ARB2A, ZNF775, ZNF469, TBC1D22B,
LPP, CCDC73, FAM171A1, BRI3, SLK, CA11, C3, ALG8, RGS14, FRMD6, SLC4A11, RBM22, SLC35G6, DDX27, OR4D6, THRSP, B3GNT2, SPTY2D1, ICAM5, KLHL12, COX7A1, CAVIN4, WWC1, PLA2G2E, C11orf68,
MED9, ANKRD9, HHIPL1, LARP4B, ECRG4, TAFA3, TADA3, WWC2, RAB5IF, AUNIP, KCTD15, IL17RD, SMAD2, DMRTC2, TXLNA, ZNF48, TMEM37, CREB3L2, DCHS1, GTF2H1, BAG4, MECOM, THBS1, PCK2, KLF10,
FOXO1, TNC, TOR3A, FURIN, DPP9, CTDNEP1, CD7, GTF3C4, VGLL3, LLPH, SLC16A2, GATA6, KLHL28, GDPGP1, HIVEP3, IL17B, ITGB3, TAAR2, GABRA5, STK26, UNC13C, BCL2L11, OAS3, SP2, TSC2,
GLIPR2, SLC6A2, MPEG1, MNAT1, STPG3, PTPN3, CCDC12, KLHL31, VCPKMT, CSNK1A1, ETF1, POLR1F, HSF5, MAS1, OBSCN, TMEM69, YJU2B, LRRC57, MBOAT2, TRAM1, CLMP, HERC3, CYP2C9, TAF5L, NPM3,
VWA3B, FAM228A, PLCH2, ZNF322, ARPC5L, ADAMTS17, FAM228B, LRRC2, MRC2, KLF12, LAMB3, NAAA, NQO1, OSBPL8, FBXO5, MAK16, C8orf33, TBC1D32, MRPL41, PTGR1, CD8A, CCDC122, MTMR12, CYSLTR2, MIER2,
RBM34, NEU1, DNAJB5, MCEE, MRPS18C, TSEN2, KLC3, PODN, TERT, IL21R, STARD8, SUGCT, DNAJC18, DDX54, PLXND1, PPP3R1, SCUBE1, CSE1L, INPP5B, PRDM16, GM2A, GPR137C, APEX2, SLC43A3, TRIM54,
CENPE, TMEM252, ZHX2, BORCS8, TRPM8, KAT6A, POLR2G, ANKRD42, PCCA, FKBP5, WFDC9, TIMM9, TSPAN5, FAM178B, ARFRP1, PARP9, TMEM266, THEM5, SLFN12L, ZBED3, ZBTB45, NAA20, MGAT4B, CTU1, ANAPC11,
GIT1, UBA7, SCMH1, ZNF646, MYO1E, POLR2E, TBX19, FTSJ1, NALCN, FBXO21, ZNF22, MCOLN2, TCF20, POP7, LHPP, ALG10, PPP3CA, C5orf47, AFF1, TNNT3, RSPH6A, IQCC, TEPSIN, EVC2, FCRL5,
MYH10, SF3B5, ZC3H18, RETREG3, CFAP100, OR4K1, SLC12A8, B4GALT2, MNMIP1, ZNF771, PIGQ, FNDC3B, HRH3, KIAA0040, XRN1, CDC26, PIEZO1, BHLHE40, DIRAS2, CCDC9, RBCK1, CDK13, ATP6V1G3, GATA4, TMEM131,
CRTC1, VSX1, NASP, RAB40B, RBM20, TAAR6, AMPD1, PSORS1C2, GCAT, ADAMTS14, SH3BP5, EGLN2, IFNA4, GFI1, ATP9A, FGF9, MSH4, GNB1, MAN2A2, MORN5, CA7, MAFB, CYRIB, TXLNB, YIPF4,
AFG3L2, PGBDF, RGL3, MTMR3, CARF, RPTN, RNF220, RAB3GAP2, TMEM82, NAPRT, TAS2R13, UGGT2, MTMR2, TP63, LIMD2, ACAP3, ZCWPW1, SAXO4, ITGBL1, ZNF106, ITGAL, PIWIL4, MRPS33, CHIA, LCN8,
CCDC106, DPEP1, AEBP2, VIPAS39, SIPA1L1, CDC42SE2, CENPI, ADGRG7, MAP3K5, MMP13, TMEM144, IL17RA, HNRNPM, FKBP8, ETFBKMT, EIF4EBP1, ODAD2, PGBD5, CTDSPL2, IL18RAP, FBXO31, ZSWIM9, COX18, MAP3K9, HEBP1,
SVIL, MOB3C, SLC25A16, KLF8, HOXC8, HARS2, IGF2BP2, PRM3, PPP4R3B, DNMT1, BAZ1A, ACSS3, UBE2M, TWF1, LRP4, SLC2A8, POR, KLF9, SLC30A2, LOC152586, EPPIN-WFDC6, ZCCHC8, TBX3, KHDRBS3, ROCK2,
NPM2, CPPED1, PCGF2, NUDT9, U2AF2, OXNAD1, OC90, PFKFB4, TRIM31, LGALS4, SHB, WDR19, GPR143, VEGFC, BRF1, SUGP2, MSC, C10orf71, CCND3, FGG, ZNF446, ZNF839, WDR62, NAGLU, TRAPPC1,
KRT1, IGFBP1, ADIPOR1, USP13, HOXB3, DHRS7, FAM162A, SPIN1, RBP2, SOX6, PPP1R3C, PSCA, APBA2, NRN1L, NFXL1, SPIB, CNOT9, CLN6, MRGPRX3, SPATA18, EML3, USP28, ZNF205, MOS, DNAH2,
FAM13C, CDH7, NAA40, EZH1, CENATAC, ADAM33, NLRP6, TOP1, ADRA2A, CACNA1S, OXR1, ING4, DEUP1, ANXA11, TNNC1, PRDX6, ZBTB6, TMEM164, INHBA, GK, ATP23, SHLD2, MPIG6B, SPP2, TRIM45,
ZNF235, SP1, FRAT2, FOSB, GAS6, MAN2A1, MLLT10, ARHGEF19, SLC17A5, WSCD2, RAI2, TENT4B, MARCHF10, CBLL1, GLP2R, HPGDS, HAGH, FBXL20, E2F8, SMIM3, HMGXB3, KRT80, MYO18A, TTC16, MMD2,
XPA, LOC390937, SLC41A1, KRT24, PKD2, TBC1D10A, SELENBP1, HMX2, IMP4, RFX2, STK40, PIK3C3, WDR91

Set: Central linear nucleus raphe
